GO term: R3/R4 development
Species: Drosophila melanogaster
Database: Gene Ontology annotations
Description: The process whose specific outcome is the progression of the R3 and R4 pair of photoreceptors in the eye over time, from their formation to the mature structures. R3 and R4 are paired photoreceptors that contribute to the outer rhabdomeres. An example of this process is found in Drosophila melanogaster.
Identifier: GO:0048057
Parent terms: is a compound eye photoreceptor development; part of R3/R4 cell differentiation
Aspect: biological process
Evidence codes: IMP mutant phenotype

Genes annotated directly (1):
- stan (starry night): involved in, IMP PMID:12015972
